Diabetic Vasculopathy
Homo sapiens, miEAA, HMDD precursor

microRNAs (4):
- hsa-mir-15a
- hsa-mir-181c
- hsa-mir-20b
- hsa-mir-216b
